Gene set: regulation of myeloid leukocyte differentiation (GO:0002761)
Species: Danio rerio
Database: FishEnrichr library GO Biological Process GeneRIF Predicted zscore
Set type: genes predicted for the term from their co-expression with genes already linked to it

Genes (89):
ahr2, ak2, aqp1a.1, arf1, arl6ip1, blvrb, cap1, cbfb, cd164, cebp1, cebpa, cnp, ctsk, cxcr4b, cybb, egfl7, eif2a, eif3ha, enpp1, entpd1, erg, fam53b, fhl1b, fli1, fli1rs,
flna, flt4, fzd2, gadd45aa, gadd45ab, gfi1b, glrx2, hbaa1, hlx1, hmox1a, hoxb4a, iars1, id3, ifi30a, igfbp1a, ilk, inpp5d, jak2a, lmo2, lpp, lyn, mmp13a.1, mmp25b, mpx, msna,
myb, myh11a, naca, nme2b.1, pak2a, pitpnaa, pmm2, ponzr1, ptbp1a, ptpn6, rab1ab, rab5c, rac2, rap1b, rpl22, rpl22l1, rpl3, rpl36, rpl5a, rps19, scinlb, selp, slc11a2, snx5, spi1b,
stab2, swap70b, tgfb1b, tlr5a, tlr5b, tmem88a, tmsb4x, tnfrsf1a, tpm3, tspan36, vdac2, vegfc, wasb, zfpm1
